Organism: Canis lupus familiaris
Source: Gene Ontology annotations
Aspect: cellular component
Evidence codes: IEA electronic annotation

Genes annotated directly (2):
- CRCP (CGRP receptor component): part of, IEA
- POLR2D: part of, IEA

Further genes annotated to more specific terms (95):
A0A8I3MQ35 A0A8I3MSU0 A0A8I3N4M9 A0A8I3NBW8 A0A8I3PF49 A0A8I3PFZ0 A0A8I3PI41 A0A8I3PK34 A0A8I3PNV4 A0A8I3PV02 A0A8I3Q7Q0 A0A8I3RQG3 A0A8I3RRI1 A0A8I3RZF2 A0A8I3S587 A0A8I3S6K2 A0A8I3S9Z7 CCNH CDC73 CDK7 CTR9 ERCC3 GTF2A1 GTF2A1L GTF2A2
GTF2B GTF2E1 GTF2E2 GTF2F1 GTF2F2 GTF2H1 GTF2H3 GTF2H4 GTF2H5 KAT2A LEO1 LOC119872826 LOC478089 MICALL1 MNAT1 MYZAP PAF1 PEX2 POLA1 POLA2 POLR1A POLR1B POLR1C POLR1F POLR1G
POLR1H POLR2A POLR2C POLR2E POLR2G POLR2H POLR2I POLR2J POLR2L POLR3A POLR3B POLR3C POLR3D POLR3E POLR3F POLR3G POLR3GL POLR3H POLR3K POLRMT PRIM1 PRIM2 RTF1 SKIC8 SUPT3H
TAF1 TAF10 TAF11 TAF12 TAF2 TAF3 TAF4 TAF4B TAF5 TAF6 TAF6L TAF7 TAF7L TAF8 TAF9 TAF9B TBP TERT TWNK ZNFX1

GO term: RNA polymerase complex
Any complex that possesses RNA polymerase activity; generally comprises a catalytic subunit and one or more additional subunits.
Identifier: GO:0030880
Synonyms: multisubunit RNA polymerase
Parent terms: is a transferase complex, transferring phosphorus-containing groups; is a intracellular protein-containing complex
Child terms with annotated genes: DNA-directed RNA polymerase complex (94); RNA-directed RNA polymerase complex (2)
